absent pineal gland
Mus musculus (genes given as human orthologs), Harmonizome dataset MPO Gene-Phenotype Associations

absence of the unpaired epithalamic structure that is shaped like a tiny pine cone and located above the posterior commissure near the level of the habenular complex and the sylvian aqueduct; the pineal is both a circumventricular organ and an endocrine organ that secretes melatonin, a serotonin-derived hormone involved in the regulation of circadian rhythms (Mammalian Phenotype Ontology, MP_0013362)

Link: http://www.informatics.jax.org/searches/Phat.cgi?id=MP:0013362
Set type: phenotype
Association: gene-phenotype associations from phenotyping studies of knockout mice
Measurement: association by various assays depending on phenotype

Genes (1):
- GLI3 (GLI family zinc finger 3)
